ETV7 (ETS variant transcription factor 7)
Homo sapiens, ChEA3 tissue library, skin

Content: genes co-expressed with the factor in samples of this tissue

Co-expressed genes (300):
BTC, GATM, NAB1, AADACL2, NMNAT3, BCL11B, OTUD1, GCH1, BTBD16, PHYHIPL, MPP7, RNF149, ID4, CLDN8, HIPK1, MAFB, ITM2B, RP11-35D5.4, CD1A, TUFT1, RTN1, KLF5, MAF, PDCD4, TPRG1,
GLTP, ARHGEF35, RP11-569G9.7, AC025335.1, ZNF273, LCE5A, SLC28A3, PLEKHF2, TMPRSS11GP, BPIFC, PCMTD1, VPS36, PPP4R3A, CLEC5A, CLEC2A, CD9, MRFAP1L1, LRRC1, XCR1, TUSC1, NPTN, RAB14, P2RY1, FOXQ1, SIAH1,
HAL, SH3BP2, PROM2, NECTIN4, NPY1R, LRIT2, RIOX2, CD1E, CCDC152, C5orf46, CH507-9B2.9, CPEB2, FAM135A, ENDOU, SLC49A4, GIPC2, TMEM9B, KRT77, RAB6A, ETV3, P2RY14, NAP1L2, NMU, OTUD7A, XG,
AXIN2, RAB3D, LGALSL, XK, HOPX, MKRN1, KLRF2, TFAP2C, CLINT1, N4BP2L1, PPP1R14C, CTNNBIP1, C11orf71, GRHL2, TNFRSF19, GALNT1, SMNDC1, ANO1, NEBL, EGR3, PPP1R2, FBXW7, H3-3A, TET3, ANKRD46,
RMND5A, CDX4, PERP, MAL2, NIPAL1, TRA2A, PANK1, EGLN1, CLCN3, SERPINB13, STK24, NCCRP1, GABARAPL2, AFTPH, PTGDR, CLDN23, NHLH2, UNC5CL, OR7E28P, TSPAN13, LRATD1, GPBP1L1, CAPZA3, NDFIP2, CA13,
DLG2, POLR2M, PCYT1A, MREG, IL33, ZC2HC1A, RAB1A, H3-3B, CSTA, YTHDC1, MAP4K5, SPAG16, WIF1, KIF21A, SLC19A2, CLDND1, YPEL2, RERGL, UBE2E2, ARAP2, RAB11A, MEAF6, IL22RA2, TRIT1, USP6,
PCDHB4, KMT2E, MBTD1, MYRFL, CLPX, BMP7, KLK1, GLCCI1, IQANK1, SLC15A1, MMD, SMPDL3A, RALA, CTD-2287O16.1, ELMOD1, GRIP1, TNFRSF13C, KCNJ1, ANGPTL5, CPEB3, MAP3K1, ZFAND6, RPL36AP43, SLC31A2, GAL3ST4,
HECA, ZNRF2, SMIM13, GNAI1, C1orf210, GAN, LDLRAD3, WNT16, AL928654.7, RETREG1, KLF11, SHTN1, TMEM168, SLC22A3, DEFB1, PLA2G4D, ANKRD62P1, MTMR11, CDC37L1, ELOVL7, SLC22A5, DAPL1, MPZL3, SRSF2, PLEKHA1,
GJA1, EPPK1, LAPTM4A, ZBTB18, OARD1, KDM2B, GATA3, YTHDF1, AFF1, ZBTB43, AP1AR, CCL15-CCL14, TTC32, PPP6C, CNTD1, SORD, PSMD5, CSF2RB, CTD-2104P17.1, TANC1, ZBTB6, PRSS16, LY75, REEP1, SH3RF2,
PARD6G, MAT2B, BCL6, MYLK4, PPP3CB, GAS1, PSG2, CDC42SE2, BCL11A, CTD-2290C23.1, PEX11B, SLC39A2, SH3D19, SS18L1, LSM14A, RAB10, YTHDF2, MYB, LRRC75A, RAB11FIP1, ZPR1, PI4K2B, MFSD6, PRRC1, KL,
GTF2IP1, GCA, CMPK1, FCER1A, RPS20, DLX5, CNTNAP3B, FAM153A, ADTRP, TTC22, IL20RA, AC005351.1, SDR16C5, ITPRID2, CHPT1, FEM1B, CILK1, AQP3, PARD6B, IKZF5, TIFA, PIK3C2B, RORA, NDUFA5, ACADL,
ARL5A, ARGLU1, LMBRD1, RNF11, ITM2A, PPM1B, PREPL, PTPN20, UNC93A, RNF144B, MIR1199, RAI2, TFAP2A, EPS15, MYO6, TLR3, FAM153B, KLRA1P, MTHFD2L, GPR137B, FBXO3, ABI1, DOCK9, L3MBTL4, MTATP6P26
